cfa-miR-27b
Canis lupus familiaris, miRDB v6.0

Method: targets predicted by MirTarget, scored from 50 to 100; a score above 80 is most likely real

Predicted targets, score 80 to 90 (119):
- ABCC9 (ATP binding cassette subfamily C member 9)
- ABHD17B (abhydrolase domain containing 17B, depalmitoylase)
- ALOXE3 (arachidonate lipoxygenase 3)
- ANKS1A (ankyrin repeat and sterile alpha motif domain containing 1A)
- AP1S2 (adaptor related protein complex 1 subunit sigma 2)
- BAZ2B (bromodomain adjacent to zinc finger domain 2B)
- BRSK1 (BR serine/threonine kinase 1)
- BRWD3 (bromodomain and WD repeat domain containing 3)
- BTG2 (BTG anti-proliferation factor 2)
- CA10 (carbonic anhydrase 10)
- CACNA2D3 (calcium voltage-gated channel auxiliary subunit alpha2delta 3)
- CCNO (cyclin O)
- CCNY (cyclin Y)
- CDC37 (cell division cycle 37, HSP90 cochaperone)
- CHKA (choline kinase alpha)
- CIPC (CLOCK interacting pacemaker)
- CREBRF (CREB3 regulatory factor)
- CTH (cystathionine gamma-lyase)
- CXADR (CXADR Ig-like cell adhesion molecule)
- DCUN1D4 (defective in cullin neddylation 1 domain containing 4)
- DENR (density regulated re-initiation and release factor)
- DNAJC27 (DnaJ heat shock protein family (Hsp40) member C27)
- DRAM2 (DNA damage regulated autophagy modulator 2)
- EDEM3 (ER degradation enhancing alpha-mannosidase like protein 3)
- EHHADH (enoyl-CoA hydratase and 3-hydroxyacyl CoA dehydrogenase)
- EYA1 (EYA transcriptional coactivator and phosphatase 1)
- FAM133A (family with sequence similarity 133 member A)
- FAM184A (family with sequence similarity 184 member A)
- FAM217B (family with sequence similarity 217 member B)
- FAM76B (family with sequence similarity 76 member B)
- FAM78A (family with sequence similarity 78 member A)
- FAM91A1 (family with sequence similarity 91 member A1)
- FCRL1 (Fc receptor like 1)
- FLRT3 (fibronectin leucine rich transmembrane protein 3)
- FOXP4 (forkhead box P4)
- FRS3 (fibroblast growth factor receptor substrate 3)
- GAB1 (GRB2 associated binding protein 1)
- GAL3ST4 (galactose-3-O-sulfotransferase 4)
- GOSR2 (golgi SNAP receptor complex member 2)
- GPATCH2L (G-patch domain containing 2 like)
- GRB2 (growth factor receptor bound protein 2)
- GRIA4 (glutamate ionotropic receptor AMPA type subunit 4)
- HARBI1 (harbinger transposase derived 1)
- HOXA5 (homeobox A5)
- HSDL1 (hydroxysteroid dehydrogenase like 1)
- IKZF5 (IKAROS family zinc finger 5)
- ING5 (inhibitor of growth family member 5)
- IRF8 (interferon regulatory factor 8)
- KCNJ6 (potassium inwardly rectifying channel subfamily J member 6)
- KITLG (KIT ligand)
- KLF3 (KLF transcription factor 3)
- LOC102157134 (zinc finger protein 420-like)
- LOX (lysyl oxidase)
- LPCAT1 (lysophosphatidylcholine acyltransferase 1)
- MAN1A2 (mannosidase alpha class 1A member 2)
- MAP3K14 (mitogen-activated protein kinase kinase kinase 14)
- MIER2 (MIER family member 2)
- MTCL2 (microtubule crosslinking factor 2)
- NCAM1 (neural cell adhesion molecule 1)
- NDUFS4 (NADH:ubiquinone oxidoreductase subunit S4)
- NEBL (nebulette)
- NEDD4 (NEDD4 E3 ubiquitin protein ligase)
- NETO1 (neuropilin and tolloid like 1)
- NIPAL4 (NIPA like domain containing 4)
- NPEPPS (aminopeptidase puromycin sensitive)
- NR1D2 (nuclear receptor subfamily 1 group D member 2)
- NR2F2 (nuclear receptor subfamily 2 group F member 2)
- NR5A2 (nuclear receptor subfamily 5 group A member 2)
- PAIP2 (poly(A) binding protein interacting protein 2)
- PALM2AKAP2 (PALM2 and AKAP2 fusion)
- PDE10A (phosphodiesterase 10A)
- PHB1 (prohibitin 1)
- PIK3CA (phosphatidylinositol-4,5-bisphosphate 3-kinase catalytic subunit alpha)
- PLPP3 (phospholipid phosphatase 3)
- PLSCR1 (phospholipid scramblase 1)
- PPP4R2 (protein phosphatase 4 regulatory subunit 2)
- PRR11 (proline rich 11)
- PRR3 (proline rich 3)
- PRRG3 (proline rich and Gla domain 3)
- PSMA1 (proteasome 20S subunit alpha 1)
- RAPGEF2 (Rap guanine nucleotide exchange factor 2)
- RBBP6 (RB binding protein 6, ubiquitin ligase)
- RBPMS2 (RNA binding protein, mRNA processing factor 2)
- RELN (reelin)
- RGS1 (regulator of G protein signaling 1)
- RIPOR2 (RHO family interacting cell polarization regulator 2)
- RMND5A (required for meiotic nuclear division 5 homolog A)
- RPS6KB1 (ribosomal protein S6 kinase B1)
- RRS1 (ribosome biogenesis regulator 1 homolog)
- RUFY3 (RUN and FYVE domain containing 3)
- SCAF11 (SR-related CTD associated factor 11)
- SEMA6A (semaphorin 6A)
- SFRP1 (secreted frizzled related protein 1)
- SHC4 (SHC adaptor protein 4)
- SHH (sonic hedgehog signaling molecule)
- SLC18B1 (solute carrier family 18 member B1)
- SLC35F4 (solute carrier family 35 member F4)
- SMAD9 (SMAD family member 9)
- SNRNP25 (small nuclear ribonucleoprotein U11/U12 subunit 25)
- SORL1 (sortilin related receptor 1)
- SPATA13 (spermatogenesis associated 13)
- ST3GAL6 (ST3 beta-galactoside alpha-2,3-sialyltransferase 6)
- STN1 (STN1 subunit of CST complex)
- STX16 (syntaxin 16)
- TAF1A (TATA-box binding protein associated factor, RNA polymerase I subunit A)
- TCIM (transcriptional and immune response regulator)
- TEX55 (testis expressed 55)
- THRB (thyroid hormone receptor beta)
- TMEM9B (TMEM9 domain family member B)
- TRAPPC8 (trafficking protein particle complex subunit 8)
- TRIM23 (tripartite motif containing 23)
- TTC14 (tetratricopeptide repeat domain 14)
- UBE2V1 (ubiquitin conjugating enzyme E2 V1)
- UNC5D (unc-5 netrin receptor D)
- UNKL (unk like zinc finger)
- VTI1B (vesicle transport through interaction with t-SNAREs 1B)
- XKR9 (XK related 9)
- YWHAQ (tyrosine 3-monooxygenase/tryptophan 5-monooxygenase activation protein theta)
- ZNF189 (zinc finger protein 189)

Predicted targets, score 90 to 100 (79):
LOC481728 GRM5 ENOX2 TAB3 PRMT8 BLTP1 PLCL2 C6H1orf52 APPBP2 ABCA1 PPARG CDS1 SEMA7A CDIP1 OSBPL10 CKAP4 PNISR CCNG1 CLCN5 CREM INSM2 MDM4 HUNK ANGPTL3 MIER3
GCC2 PDIA5 PDS5B TMBIM6 ZNF800 MMD CACNB2 LARP4 USP42 RPGRIP1L RREB1 GNS ZNF143 CREB1 SSH1 GATC RO60 ONECUT2 ARFGEF1 COIL TLK2 BICC1 COG7 WSB1 GPAM
FBXW7 EDRF1 PLK2 HERC3 PRKAA2 ZCCHC24 KCNK2 SLC25A25 ZNF462 RNF139 PDHX CD302 ST6GALNAC3 LONRF1 CEP135 SLC35F1 NR2F6 B3GNT7 ATP11C FAM193B ZNF581 TMCC1 ITSN2 DNAJC13 GTF2A1L
TMEM170B C1H9orf85 BEX5 SLITRK1

Transcript models since retired from RefSeq, score 80 or more (387):
XM_014121570 XM_014121574 XM_014111764 XM_005633239 XM_005620008 XM_005616914 XM_014117923 XM_845216 XM_014107362 XM_014117904 XM_005620881 XM_005616907 XM_545767 XM_005618318 XM_014111221 XM_014121007 XM_014118525 XM_014107413 XM_005619847 XM_014112976 XM_843529 XM_014112975 XM_005624339 XM_014114655 XM_014110758
XM_005617223 XM_005627243 XM_014112503 XM_005638142 XM_005641809 XM_014121406 XM_014118191 XM_014110221 XM_005634464 XM_005636930 XM_014115926 XM_005640623 XM_014116367 XM_540397 XM_014112814 XM_005632011 XM_005641621 XM_014115182 XM_014121575 XM_014111499 XM_536718 XM_005616936 XM_005620882 XM_014117485 XM_014117399
XM_014111757 XM_005639380 XM_005618456 XM_005633661 XM_014114651 XM_014107365 XM_014113107 XM_005629572 XM_014121572 XM_014121257 XM_014112504 XM_014121073 XM_014109300 XM_014118170 XM_014121020 XM_014113379 XM_014110709 XM_003639538 XM_005619498 XM_005617917 XM_014114541 XM_014112656 XM_014112505 XM_014106517 XM_005638040
XM_005629385 XM_014111212 XM_005629387 XM_014107455 XM_014117922 XM_014115103 XM_014106519 XM_547000 XM_847742 XM_543131 XM_014110586 XM_014109580 XM_005626529 XM_014111763 XM_005635615 XM_544038 XM_014122746 XM_014115138 XM_005638143 XM_005615421 XM_005634327 XM_005615420 XM_014119395 XM_014115998 XM_548191
XM_005625905 XM_014121096 XM_005628657 XM_014121095 XM_005637726 XM_003431951 XM_005640013 XM_014121076 XM_014116020 XM_014110749 XM_851357 XM_005639794 XM_014122747 XM_005636692 XM_014119394 XM_005615565 XM_014110707 XM_005625154 XM_005619491 XM_005629339 XM_014118800 XM_005619496 XM_005622510 XM_014116394 XM_005638039
XM_014113523 XM_014119261 XM_005621117 XM_014106813 XM_014111721 XM_005621788 XM_005618035 XM_014117905 XM_005641620 XM_014122827 XM_014117902 XM_014118027 XM_534100 XM_014113112 XM_005627034 XM_014114422 XM_005624365 XM_003639813 XM_532322 XM_014114716 XM_536826 XM_014112502 XM_014121041 XM_014114751 XM_005632013
XM_014106523 XM_014119796 XM_014106506 XM_005635429 XM_014112655 XM_005640209 XM_014111485 XM_014111077 XM_014119397 XM_014116665 XM_005618461 XM_014120996 XM_005638767 XM_005616924 XM_005619497 XM_014109028 XM_014122811 XM_014109072 XM_014112361 XM_014109074 XM_005635435 XM_005616919 XM_014113524 XM_014110602 XM_547456
XM_005624336 XM_005621790 XM_014121036 XM_014109299 XM_014116368 XM_014111451 XM_014114714 XM_844670 XM_014121097 XM_014115486 XM_014113109 XM_849227 XM_014109304 XM_847930 XM_005622070 XM_014109069 XM_005622509 XM_014110753 XM_014118028 XM_005616911 XM_014110136 XM_859534 XM_005619149 XM_014111710 XM_014108062
XM_014112508 XM_005623743 XM_014117291 XM_005635617 XM_003638950 XM_005640396 XM_014113526 XM_014106508 XM_005624958 XM_014111515 XM_536323 XM_014111762 XM_014118172 XM_014111078 XM_014119396 XM_005629571 XM_014121569 XM_014121012 XM_005640216 XM_005629569 XM_014110754 XM_014112506 XM_005640228 XM_005627242 XM_014112812
XM_014119733 XM_005618460 XM_546396 XM_005625156 XM_005628857 XM_005621600 XM_005632012 XM_014106824 XM_014110751 XM_014113521 XM_005615458 XM_538883 XM_014109284 XM_005633288 XM_532888 XM_005615457 XM_005619494 XM_005615425 XM_014110752 XM_005619500 XM_005641353 XM_014115178 XM_014110756 XM_014106814 XM_005635430
XM_014113186 XM_014113092 XM_014110708 XM_005625155 XM_014120233 XM_005627035 XM_005628183 XM_014111812 XM_014117907 XM_005627039 XM_014113456 XM_014118801 XM_005629570 XM_843419 XM_005617089 XM_014119393 XM_005615596 XM_014106528 XM_005632014 XM_014109075 XM_014111720 XM_014106500 XM_014113096 XM_014109369 XM_005635613
XM_014110759 XM_014108586 XM_005625826 XM_005618875 XM_005619233 XM_005641352 XM_005624337 XM_848323 XM_014109285 XM_014111722 XM_548338 XM_014117903 XM_014114656 XM_844084 XM_014114893 XM_005616927 XM_005619502 XM_849877 XM_005619495 XM_014107617 XM_014107364 XM_014119950 XM_005641885 XM_014114537 XM_014118596
XM_014107340 XM_014110993 XM_014113242 XM_005641812 XM_014107616 XM_014115101 XM_005621789 XM_014110710 XM_005628184 XM_014109071 XM_014116101 XM_014106536 XM_014110585 XM_005635434 XM_014119810 XM_005617404 XM_005637724 XM_535270 XM_005635944 XM_014106957 XM_014115137 XM_014115104 XM_014107363 XM_014119400 XM_005633287
XM_014121576 XM_005631768 XM_014109817 XM_014109070 XM_005624338 XM_005636951 XM_005638144 XM_540941 XM_005619503 XM_014118802 XM_014121028 XM_014111369 XM_014118799 XM_534828 XM_014110093 XM_005633380 XM_014120993 XM_005633240 XM_014116957 XM_005635616 XM_005619492 XM_014106521 XM_014110755 XM_005627244 XM_014113099
XM_005631743 XM_014112507 XM_014109779 XM_014112657 XM_014117906 XM_005615456 XM_014114539 XM_014117908 XM_005640183 XM_014115140 XM_014122424 XM_014107615 XM_005621118 XM_005627037 XM_005627340 XM_005640018 XM_014114715 XM_548205 XM_014114540 XM_005615459 XM_014113522 XM_014110138 XM_014111813 XM_014115485 XM_005633766
XM_014119513 XM_005622277 XM_005615566 XM_014115139 XM_005619853 XM_014111761 XM_014110757 XM_014106526 XM_014113234 XM_005640872 XM_005619493 XM_533426
